mmu-miR-384-5p
Mus musculus, Enrichr library miRTarBase 2017

Set type: experimentally supported targets of a microRNA
Resource: http://mirtarbase.mbc.nctu.edu.tw/

Genes (34):
ZNF446, Ing1, ZNF25, Slc16a1, Amer1, Fam227a, Wdr44, Tnrc6b, Tomm70a, Eno2, Cep170b, Wdr89, Camk4, Zfp711, Il18r1, Gskip, Hoxb3, Cdk13, Six4, Csf1, Nfatc3, Rrad, Pigh, Strip1, Cd300a,
Lpar3, Pgr, Ints12, Oga, Reep4, Tbc1d5, Ptrhd1, Dpy19l1, Serpine1
